Organism: Homo sapiens
Source: Rat Genome Database disease ontology annotations
Evidence codes: EXP inferred from experiment; IAGP association of genotype and phenotype

Genes annotated directly (3):
- APOB (apolipoprotein B): EXP from CTD; EXP from CTD PMID:2567736; IAGP from ClinVar; 47 more
- LOC106560211: IAGP from ClinVar PMID:25741868
- MTTP (microsomal triglyceride transfer protein): IAGP from ClinVar; IAGP from ClinVar PMID:25741868; IAGP from ClinVar PMID:28492532

Disease: familial hypobetalipoproteinemia 1
A hypobetalipoproteinemia that has material basis in mutation in the APOB gene on chromosome 2p24.
Identifier: DOID:0111062
Synonyms: Abetalipoproteinemia, Normotriglyceridemic, Steinbert Type; Acanthocytosis with Hypobetalipoproteinemia; Apolipoprotein B Deficiencies; Apolipoprotein B Deficiency; Apolipoprotein B Deficiency Disease; Familial Hypobetalipoproteinemia, Apolipoprotein B
Parent terms: is a hypobetalipoproteinemia
